normal mature 5.8S rRNA level
Schizosaccharomyces pombe, PomBase single-locus phenotype annotations

A cell phenotype observed in the vegetative growth phase of the life cycle in which the amount of 5.8S ribosomal RNA measured in a cell is normal (i.e. indistinguishable from wild type).

Identifier: FYPO:0007014
Synonyms: normal mature 5.8S rRNA level during vegetative growth; normal mature 5.8S rRNA transcript level
Parent terms: is a normal rRNA or precursor level

Genes whose perturbation gives this phenotype (1):
- sen1 (helicase Sen1): sen1delta (deletion, transcript expression level) PMID:31294478
